# RNA trimethylguanosine cap binding

Organism: Homo sapiens
Source: Gene Ontology annotations
Aspect: molecular function
Evidence codes: IPI physical interaction

Binding to the trimethylguanosine (m(3)(2,2,7)-GTP) group located at the 5' end of some RNA molecules. Such trimethylated cap structures, generally produced by posttranscriptional modification of a 7-methylguanosine cap, are often found on snRNAs and snoRNAs transcribed by RNA polymerase II, but have also be found on snRNAs transcribed by RNA polymerase III. They have also been found on a subset of the mRNA population in some species, e.g. C. elegans.

Complexes and other annotated entities (1):
- Importin complex, Snurportin variant: enables, IPI PMID:9670026

Identifier: GO:0000341
Synonyms: RNA m2,2,7G cap binding
Parent terms: is a RNA cap binding
